# establishment of synaptic specificity at neuromuscular junction

Organism: Rattus norvegicus
Source: Gene Ontology annotations
Aspect: biological process
Evidence codes: IBA biological aspect of ancestor; IDA direct assay; ISO sequence orthology

The biological process in which a synapse between a motor neuron and a muscle is initially formed.

Genes annotated directly (3):
- Chat (choline O-acetyltransferase): acts upstream of or within, ISO
- Gphn (gephyrin): acts upstream of or within, ISO | involved in, IBA
- F2r (coagulation factor II (thrombin) receptor): involved in, IDA PMID:12815704

Identifier: GO:0007529
Parent terms: is a synapse organization; part of neuromuscular junction development
